purine nucleotide binding
Macaca mulatta, Gene Ontology annotations

Binding to a purine nucleotide, a compound consisting of a purine nucleoside esterified with (ortho)phosphate.

Identifier: GO:0017076
Parent terms: is a nucleotide binding
Child terms with annotated genes: guanyl nucleotide binding (347); adenyl nucleotide binding (1324); purine deoxyribonucleotide binding (1); purine ribonucleotide binding (1564)
Aspect: molecular function
Further genes annotated only to more specific terms: 1651
Evidence codes: IEA electronic annotation

Genes annotated directly (3):
- PCK1 (phosphoenolpyruvate carboxykinase 1): enables, IEA
- PCK2 (phosphoenolpyruvate carboxykinase 2, mitochondrial): enables, IEA
- RRM1 (ribonucleotide reductase catalytic subunit M1): enables, IEA
